C10orf2
Homo sapiens, miEAA, NPInter mature

microRNAs (10):
- hsa-miR-371a-3p
- hsa-miR-3129-5p
- hsa-miR-711
- hsa-miR-221-3p
- hsa-miR-199b-3p
- hsa-miR-1244
- hsa-miR-4293
- hsa-miR-199a-3p
- hsa-miR-222-3p
- hsa-miR-493-3p
